Transcription factor: FOXJ1 (forkhead box J1)
Species: Homo sapiens
Database: TFLink, small-scale evidence

Targets (1):
- ASPM (assembly factor for spindle microtubules): inferred by curator [TRRUST]; PMID 16809635, 29087512
